Organism: Homo sapiens
Source: miEAA, NPInter mature

microRNAs (3):
hsa-miR-506-3p, hsa-miR-296-3p, hsa-miR-217-5p

microRNA set: SOCS2-AS1
